Organism: Mus musculus
Source: Alliance of Genome Resources curated wild-type expression
Aspect: anatomical structure

Genes expressed here (6):
- Cul5 (cullin 5): (TS27, knock-in reporter) PMID:30269386; (TS28, knock-in reporter) PMID:30269386
- Hspb8 (heat shock protein family B (small) member 8): (TS28, RNA in situ) PMID:22213583
- Lingo1 (leucine rich repeat and Ig domain containing 1): (TS28, immunohistochemistry) PMID:18186492; (TS27, immunohistochemistry) PMID:18186492
- Pou4f1 (POU domain, class 4, transcription factor 1): (TS27, immunohistochemistry) PMID:10414983
- Reln (reelin): (TS27, RNA in situ) PMID:9182958; (TS28, RNA in situ) PMID:9182958
- Tnk2 (tyrosine kinase, non-receptor, 2): (TS28, RNA in situ) PMID:16750431; (TS27, RNA in situ) PMID:16750431

Further genes annotated to more specific terms (29):
Adam11, Ahi1, Bsg, C1ql1, Cbln1, Cbln2, Cited1, Clu, Cygb, Dbh, Dmrtb1, Epha5, Fam3c, Fos, Gjc2, Hapln4, Manf, Nos1, Nwd1, Ostf1, Phox2a, Plxna2, Plxna4, Ptprd, Scg5,
Sema4f, Sema6a, Trerf1, Tspan5

Structure: brainstem reticular formation
Identifier: EMAPA:35188
Parent terms: part of brainstem
Child terms with annotated genes: medullary reticular formation (8); pontine reticular formation (28)
